CITED2 (Homo sapiens): relations recorded in curated interaction databases

CITED2 interacts with APEX1 (BIND) [PMID 15674341]; ATF2 (BIND) [PMID 15546613]; ATN1 (HPRD) [PMID 16713569]; CREBBP (BioGRID) [PMID 9887100]; CTNNB1 (BIND) [PMID 15735679]; DDX5 (BIND) [PMID 15660129]; E2F1 (BIND) [PMID 11799066, 11799067]; E2F4 (BIND) [PMID 11799066, 11799067, 15525513, 15782160]; EGLN3 (BioGRID) [PMID 26972000]; ELAVL1 (BioGRID) [PMID 19322201]; EP300 (BIND/IntAct/BioGRID/HPRD) [PMID 9887100, 10593900, 11314031, 11744733, 11959990, 12586840 and 6 more]; FBXL5 (BioGRID) [PMID 25956243]; GFI1B (HPRD) [PMID 16713569]; GRN (IntAct) [PMID 32814053]; H4C1 (BIND) [PMID 15688035]; H4C11 (BIND) [PMID 15688035]; H4C12 (BIND) [PMID 15688035]; H4C13 (BIND) [PMID 15688035]; H4C14 (BIND) [PMID 15688035]; H4C15 (BIND) [PMID 15688035]; H4C16 (BIND) [PMID 15688035]; H4C2 (BIND) [PMID 15688035]; H4C3 (BIND) [PMID 15688035]; H4C4 (BIND) [PMID 15688035]; H4C5 (BIND) [PMID 15688035].
CITED2 interacts with H4C6 (BIND) [PMID 15688035]; H4C8 (BIND) [PMID 15688035]; H4C9 (BIND) [PMID 15688035]; HDAC1 (BIND) [PMID 15674334]; HIF1A (HPRD) [PMID 12778114]; HNF4A (BIND/IntAct) [PMID 14988562, 17932483]; JUN (BIND) [PMID 15546613]; KDM5A (BIND) [PMID 15949438]; LHX2 (BioGRID/HPRD) [PMID 10593900]; LHX3 (BioGRID/HPRD) [PMID 10593900]; MAPK1 (BioGRID) [PMID 23082118]; MED1 (BIND) [PMID 15989967]; MED21 (BIND) [PMID 15989967]; MITF (BIND) [PMID 15716956]; MYC (BIND) [PMID 15856024]; PAX3 (BIND) [PMID 15688035]; POLR2A (BIND) [PMID 15899964]; POLRMT (BIND) [PMID 16079853]; PRPS1 (IntAct) [PMID 32814053]; RB1 (BIND) [PMID 15716956, 15949438]; RBL2 (BIND) [PMID 15525513, 15949438]; RHOBTB1 (BIND) [PMID 15949438]; RNF4 (BioGRID) [PMID 29180619]; SMAD2 (BioGRID) [PMID 16619037]; SMAD3 (BioGRID) [PMID 16619037].
CITED2 interacts with SMARCA4 (BIND) [PMID 15780937]; SP1 (BIND) [PMID 11314031, 15674334]; SP3 (BIND) [PMID 11314031]; TAF1 (BIND) [PMID 15899964]; TAF4B (BIND) [PMID 15601843]; TBP (BioGRID) [PMID 10593900]; TFAP2A (IntAct/BioGRID/HPRD) [PMID 11744733, 12586840]; TFAP2B (IntAct/BioGRID) [PMID 11744733, 12586840]; TFAP2C (IntAct/BioGRID/HPRD) [PMID 11744733, 12586840]; TP53 (BIND) [PMID 15660129, 15674334, 15856012, 15989967, 16009130]; TP63 (BIND) [PMID 15856012]; TP73 (BIND) [PMID 15856012, 15893728]; TPST2 (BioGRID) [PMID 33961781]; WFS1 (IntAct) [PMID 32814053]; ZBTB17 (BIND) [PMID 15856024, 16142238].